GET complex
Saccharomyces cerevisiae S288C, Gene Ontology annotations

An endoplasmic reticulum protein-containing complex that is conserved in eukaryotics and that mediates the insertion of tail-anchored proteins into the ER membrane. In yeast, includes Get1p, Get2p and Get3p proteins.

Identifier: GO:0043529
Parent terms: is a endoplasmic reticulum protein-containing complex
Aspect: cellular component
Evidence codes: IBA biological aspect of ancestor; IDA direct assay; IEA electronic annotation; IGI genetic interaction; IPI physical interaction

Genes annotated directly (3):
- GET1 (GET complex subunit GET1): part of, IPI with GET3 PMID:16269340; IPI PMID:21866104; IDA PMID:32910895; IEA; 1 more
- GET2 (GET complex subunit GET2): part of, IGI with GET1 PMID:16269340; IPI PMID:21866104; IDA PMID:32910895; IEA
- GET3 (guanine nucleotide exchange factor GET3): part of, IPI with GET1 PMID:16269340; IPI PMID:21866104; IDA PMID:32910895; IBA; 1 more
